Organism: Rattus norvegicus
Source: Gene Ontology annotations
Aspect: biological process
Evidence codes: IBA biological aspect of ancestor; IEA electronic annotation; ISO sequence orthology

Genes annotated directly (4):
- Bloc1s5 (biogenesis of lysosomal organelles complex 1 subunit 5): acts upstream of or within, ISO
- Lrig1 (leucine-rich repeats and immunoglobulin-like domains 1): acts upstream of or within, ISO | involved in, IEA
- Lrig3 (leucine-rich repeats and immunoglobulin-like domains 3): acts upstream of or within, ISO | involved in, IEA
- Ttc39c (tetratricopeptide repeat domain 39C): involved in, IBA

Further genes annotated to more specific terms (2):
Slc44a4 Otop1

GO term: otolith morphogenesis
The process in which the anatomical structures of an otolith are generated and organized.
Identifier: GO:0032474
Parent terms: is a embryonic morphogenesis; part of inner ear morphogenesis; part of otolith development
Child terms with annotated genes: otolith formation (2)
